BELACTOSIN A
Homo sapiens, Probes & Drugs

Targets (38):
- ADRM1 (ADRM1 26S proteasome ubiquitin receptor): biochemical pActivity 5.84
- PSMA1 (proteasome 20S subunit alpha 1): biochemical pActivity 5.84
- PSMA2 (proteasome 20S subunit alpha 2): biochemical pActivity 5.84
- PSMA3 (proteasome 20S subunit alpha 3): biochemical pActivity 5.84
- PSMA4 (proteasome 20S subunit alpha 4): biochemical pActivity 5.84
- PSMA5 (proteasome 20S subunit alpha 5): biochemical pActivity 5.84
- PSMA6 (proteasome 20S subunit alpha 6): biochemical pActivity 5.84
- PSMA7 (proteasome 20S subunit alpha 7): biochemical pActivity 5.84
- PSMA8 (proteasome 20S subunit alpha 8): biochemical pActivity 5.84
- PSMB1 (proteasome 20S subunit beta 1): biochemical pActivity 5.84
- PSMB10 (proteasome 20S subunit beta 10): biochemical pActivity 5.84
- PSMB11 (proteasome subunit beta 11): biochemical pActivity 5.84
- PSMB2 (proteasome 20S subunit beta 2): biochemical pActivity 5.84
- PSMB3 (proteasome 20S subunit beta 3): biochemical pActivity 5.84
- PSMB4 (proteasome 20S subunit beta 4): biochemical pActivity 5.84
- PSMB5 (proteasome 20S subunit beta 5): covalent; biochemical pActivity 5.84
- PSMB6 (proteasome 20S subunit beta 6): biochemical pActivity 5.84
- PSMB7 (proteasome 20S subunit beta 7): biochemical pActivity 5.84
- PSMB8 (proteasome 20S subunit beta 8): biochemical pActivity 5.84
- PSMB9 (proteasome 20S subunit beta 9): biochemical pActivity 5.84
- PSMC1 (proteasome 26S subunit, ATPase 1): biochemical pActivity 5.84
- PSMC2 (proteasome 26S subunit, ATPase 2): biochemical pActivity 5.84
- PSMC3 (proteasome 26S subunit, ATPase 3): biochemical pActivity 5.84
- PSMC4 (proteasome 26S subunit, ATPase 4): biochemical pActivity 5.84
- PSMC5 (proteasome 26S subunit, ATPase 5): biochemical pActivity 5.84
- PSMC6 (proteasome 26S subunit, ATPase 6): biochemical pActivity 5.84
- PSMD1 (proteasome 26S subunit, non-ATPase 1): biochemical pActivity 5.84
- PSMD11 (proteasome 26S subunit, non-ATPase 11): biochemical pActivity 5.84
- PSMD12 (proteasome 26S subunit, non-ATPase 12): biochemical pActivity 5.84
- PSMD13 (proteasome 26S subunit, non-ATPase 13): biochemical pActivity 5.84
- PSMD14 (proteasome 26S subunit, non-ATPase 14): biochemical pActivity 5.84
- PSMD2 (proteasome 26S subunit ubiquitin receptor, non-ATPase 2): biochemical pActivity 5.84
- PSMD3 (proteasome 26S subunit, non-ATPase 3): biochemical pActivity 5.84
- PSMD4 (proteasome 26S subunit ubiquitin receptor, non-ATPase 4): biochemical pActivity 5.84
- PSMD6 (proteasome 26S subunit, non-ATPase 6): biochemical pActivity 5.84
- PSMD7 (proteasome 26S subunit, non-ATPase 7): biochemical pActivity 5.84
- PSMD8 (proteasome 26S subunit, non-ATPase 8): biochemical pActivity 5.84
- SEM1 (SEM1 26S proteasome subunit): biochemical pActivity 5.84
